# peptidyl-serine trans-autophosphorylation (GO:1990579)

Organism: Homo sapiens
Source: miEAA, GO Annotations indirect mature

microRNAs (47):
hsa-miR-4310, hsa-let-7g-3p, hsa-miR-3612, hsa-miR-6746-5p, hsa-miR-4695-5p, hsa-miR-665, hsa-miR-6808-5p, hsa-miR-451b, hsa-miR-1827, hsa-miR-7158-3p, hsa-let-7a-2-3p, hsa-miR-940, hsa-miR-4680-5p, hsa-miR-192-3p, hsa-miR-6749-3p, hsa-miR-3173-3p, hsa-miR-107, hsa-miR-4687-3p, hsa-miR-1184, hsa-miR-490-3p, hsa-miR-5193, hsa-miR-4667-3p, hsa-miR-1291, hsa-miR-4700-3p, hsa-miR-302f,
hsa-miR-4649-3p, hsa-miR-7160-5p, hsa-miR-6771-5p, hsa-miR-485-5p, hsa-miR-6893-5p, hsa-miR-4478, hsa-miR-6887-3p, hsa-miR-650, hsa-miR-4722-5p, hsa-miR-199a-5p, hsa-miR-219b-3p, hsa-miR-6884-5p, hsa-miR-5582-5p, hsa-miR-103a-3p, hsa-miR-186-5p, hsa-miR-4768-3p, hsa-miR-4539, hsa-let-7a-5p, hsa-miR-6891-5p, hsa-miR-649, hsa-miR-7157-5p, hsa-miR-3929
